Organism: Xenopus tropicalis
Source: Gene Ontology annotations
Aspect: molecular function
Evidence codes: IBA biological aspect of ancestor

Genes annotated directly (1):
- ptgir: enables, IBA

GO term: prostacyclin receptor activity
Combining with prostacyclin (PGI(2)) to initiate a change in cell activity.
Identifier: GO:0016501
Synonyms: PGI(2) receptor activity; prostaglandin I receptor activity
Parent terms: is a prostaglandin receptor activity
